Organism: Gallus gallus
Source: Gene Ontology annotations
Aspect: biological process
Evidence codes: IBA biological aspect of ancestor; IEA electronic annotation

Genes annotated directly (2):
- SPAM1 (sperm adhesion molecule 1): involved in, IBA
- HYAL6 (hyaluronoglucosaminidase 6): involved in, IBA

Genes annotated directly: involved in, IBA; IEA (4):
- GUSB (glucuronidase beta)
- HYAL1 (hyaluronoglucosaminidase 1)
- HYAL2 (hyaluronidase 2)
- HYAL3 (hyaluronoglucosaminidase 3)

Genes annotated directly: involved in, IEA (7):
CEMIP, CEMIP2, HEXA, HEXB, HMMR, LYVE1, STAB2

GO term: hyaluronan catabolic process
The chemical reactions and pathways resulting in the breakdown of hyaluronan, the naturally occurring anionic form of hyaluronic acid. Hyaluronan is a type of non-sulfated glycosaminoglycan composed of the repeating disaccharide unit beta(1,4)-D-glucuronic acid-beta(1,3)-N-acetyl-D-glucosamine.
Identifier: GO:0030214
Synonyms: hyaluronan breakdown; hyaluronan catabolism; hyaluronan degradation
Parent terms: is a glycosaminoglycan catabolic process; is a hyaluronan metabolic process
